Gene set: hypopharyngeal
Species: Homo sapiens
Database: Harmonizome dataset GeneRIF Biological Term Annotations
Set type: biological term
Association: gene-biological term associations from literature-supported statements describing functions of genes
Measurement: association by literature curation

Genes (58):
- PAWR (pro-apoptotic WT1 regulator)
- LGALS7B (galectin 7B)
- ABCB1 (ATP binding cassette subfamily B member 1)
- SELP (selectin P)
- MAP1LC3B (microtubule associated protein 1 light chain 3 beta)
- CD276 (CD276 molecule)
- GSTM1 (glutathione S-transferase mu 1)
- CD44 (CD44 molecule (IN blood group))
- BIRC5 (baculoviral IAP repeat containing 5)
- PTPN11 (protein tyrosine phosphatase non-receptor type 11)
- FLT4 (fms related receptor tyrosine kinase 4)
- BCL2 (BCL2 apoptosis regulator)
- MKI67 (marker of proliferation Ki-67)
- MIF (macrophage migration inhibitory factor)
- ITGB1 (integrin subunit beta 1)
- GNAS (GNAS complex locus)
- LGALS7 (galectin 7)
- EIF4E (eukaryotic translation initiation factor 4E)
- SOX2 (SRY-box transcription factor 2)
- SPP1 (secreted phosphoprotein 1)
- FHIT (fragile histidine triad diadenosine triphosphatase)
- PLAU (plasminogen activator, urokinase)
- CCND1 (cyclin D1)
- MMP9 (matrix metallopeptidase 9)
- LGALS8 (galectin 8)
- PTGS2 (prostaglandin-endoperoxide synthase 2)
- NGFR (nerve growth factor receptor)
- GSTT1 (glutathione S-transferase theta 1)
- HOPX (HOP homeobox)
- CDK6 (cyclin dependent kinase 6)
- VEGFC (vascular endothelial growth factor C)
- FAS (Fas cell surface death receptor)
- PCNA (proliferating cell nuclear antigen)
- CENPH (centromere protein H)
- LGALS1 (galectin 1)
- FASLG (Fas ligand)
- UBE2Q2 (ubiquitin conjugating enzyme E2 Q2)
- HLTF (helicase like transcription factor)
- MIR504 (microRNA 504)
- NME1 (NME/NM23 nucleoside diphosphate kinase 1)
- MIR489 (microRNA 489)
- MIR21 (microRNA 21)
- ITGAV (integrin subunit alpha V)
- CXCL8 (C-X-C motif chemokine ligand 8)
- CDKN1A (cyclin dependent kinase inhibitor 1A)
- MMP13 (matrix metallopeptidase 13)
- BECN1 (beclin 1)
- PTEN (phosphatase and tensin homolog)
- VEGFA (vascular endothelial growth factor A)
- POU5F1 (POU class 5 homeobox 1)
- ABCG2 (ATP binding cassette subfamily G member 2 (JR blood group))
- XRCC3 (X-ray repair cross complementing 3)
- CXCR4 (C-X-C motif chemokine receptor 4)
- CDKN2A (cyclin dependent kinase inhibitor 2A)
- CXCL12 (C-X-C motif chemokine ligand 12)
- TP53 (tumor protein p53)
- PLAUR (plasminogen activator, urokinase receptor)
- VCAM1 (vascular cell adhesion molecule 1)
